Organism: Caenorhabditis elegans
Source: Alliance of Genome Resources disease annotations
Evidence codes: IEA electronic annotation

Associated genes (62):
- acn-1 (Inactive angiotensin-converting enzyme-related protein): implicated via orthology, IEA based on ACE (Hsa)
- C05C9.1 (BPI2 domain-containing protein): marker via orthology, IEA based on LBP (Hsa)
- C06E8.5 (Lipid-binding serum glycoprotein C-terminal domain-containing protein): marker via orthology, IEA based on LBP (Hsa)
- C55C3.1 (BPI2 domain-containing protein): marker via orthology, IEA based on LBP (Hsa)
- clec-86 (C-type lectin domain-containing protein): implicated via orthology, IEA based on Reg3b (Rno)
- cnp-2 (Calcineurin-interacting protein 2): marker via orthology, IEA based on MUC1 (Hsa)
- cyp-23A1 (CYtochrome P450 family): implicated via orthology, IEA based on CYP2E1 (Hsa)
- cyp-33A1 (CYtochrome P450 family): implicated via orthology, IEA based on CYP2E1 (Hsa)
- cyp-33B1 (CYtochrome P450 family): implicated via orthology, IEA based on CYP2E1 (Hsa)
- cyp-33C1 (CYtochrome P450 family): implicated via orthology, IEA based on CYP2E1 (Hsa)
- cyp-33C11 (CYtochrome P450 family): implicated via orthology, IEA based on CYP2E1 (Hsa)
- cyp-33C12 (CYtochrome P450 family): implicated via orthology, IEA based on CYP2E1 (Hsa)
- cyp-33C2 (CYtochrome P450 family): implicated via orthology, IEA based on CYP2E1 (Hsa)
- cyp-33C3 (CYtochrome P450 family): implicated via orthology, IEA based on CYP2E1 (Hsa)
- cyp-33C4 (CYtochrome P450 family): implicated via orthology, IEA based on CYP2E1 (Hsa)
- cyp-33C5 (CYtochrome P450 family): implicated via orthology, IEA based on CYP2E1 (Hsa)
- cyp-33C6 (CYtochrome P450 family): implicated via orthology, IEA based on CYP2E1 (Hsa)
- cyp-33C7 (CYtochrome P450 family): implicated via orthology, IEA based on CYP2E1 (Hsa)
- cyp-33C8 (CYtochrome P450 family): implicated via orthology, IEA based on CYP2E1 (Hsa)
- cyp-33C9 (CYtochrome P450 family): implicated via orthology, IEA based on CYP2E1 (Hsa)
- cyp-33D1 (CYtochrome P450 family): implicated via orthology, IEA based on CYP2E1 (Hsa)
- cyp-33D3 (CYtochrome P450 family): implicated via orthology, IEA based on CYP2E1 (Hsa)
- cyp-33E1 (CYtochrome P450 family): implicated via orthology, IEA based on CYP2E1 (Hsa)
- cyp-33E2 (CYtochrome P450 family): implicated via orthology, IEA based on CYP2E1 (Hsa)
- cyp-34A1 (CYtochrome P450 family): implicated via orthology, IEA based on CYP2E1 (Hsa)
- cyp-34A10 (CYtochrome P450 family): implicated via orthology, IEA based on CYP2E1 (Hsa)
- cyp-34A2 (CYtochrome P450 family): implicated via orthology, IEA based on CYP2E1 (Hsa)
- cyp-34A5 (CYtochrome P450 family): implicated via orthology, IEA based on CYP2E1 (Hsa)
- cyp-34A6 (CYtochrome P450 family): implicated via orthology, IEA based on CYP2E1 (Hsa)
- cyp-34A7 (CYtochrome P450 family): implicated via orthology, IEA based on CYP2E1 (Hsa)
- cyp-34A8 (CYtochrome P450 family): implicated via orthology, IEA based on CYP2E1 (Hsa)
- cyp-34A9 (CYtochrome P450 family): implicated via orthology, IEA based on CYP2E1 (Hsa)
- cyp-35A1 (CYtochrome P450 family): implicated via orthology, IEA based on CYP2E1 (Hsa)
- cyp-35A2 (CYtochrome P450 family): implicated via orthology, IEA based on CYP2E1 (Hsa)
- cyp-35A3 (CYtochrome P450 family): implicated via orthology, IEA based on CYP2E1 (Hsa)
- cyp-35A4 (CYtochrome P450 family): implicated via orthology, IEA based on CYP2E1 (Hsa)
- cyp-35A5 (CYtochrome P450 family): implicated via orthology, IEA based on CYP2E1 (Hsa)
- cyp-35B1 (CYtochrome P450 family): implicated via orthology, IEA based on CYP2E1 (Hsa)
- cyp-35B2 (CYtochrome P450 family): implicated via orthology, IEA based on CYP2E1 (Hsa)
- cyp-35B3 (CYtochrome P450 family): implicated via orthology, IEA based on CYP2E1 (Hsa)
- cyp-35C1 (CYtochrome P450 family): implicated via orthology, IEA based on CYP2E1 (Hsa)
- cyp-35D1 (putative cytochrome P450 cyp-35D1): implicated via orthology, IEA based on CYP2E1 (Hsa)
- cyp-36A1 (putative cytochrome P450 CYP36A1): implicated via orthology, IEA based on CYP2E1 (Hsa)
- dach-1 (CYtochrome P450 family): implicated via orthology, IEA based on CYP2E1 (Hsa)
- daf-12 (Nuclear hormone receptor HR3;Nuclear hormone receptor family member daf-12): implicated via orthology, IEA based on VDR (Hsa)
- F01G10.10 (BPI2 domain-containing protein): marker via orthology, IEA based on LBP (Hsa)
- glb-14 (Globin domain-containing protein): implicated via orthology, IEA based on HBB (Hsa)
- glb-34 (Globin domain-containing protein): implicated via orthology, IEA based on HBB (Hsa)
- mif-1 (L-dopachrome isomerase): implicated via orthology, IEA based on MIF (Hsa)
- mlt-7 (Peroxidase mlt-7 light chain): marker via orthology, IEA based on Mpo (Rno)
- nhr-48 (Nuclear hormone receptor family member nhr-48;Nuclear receptor domain-containing protein): implicated via orthology, IEA based on VDR (Hsa)
- pat-2 (Integrin alpha pat-2): implicated via orthology, IEA based on Itga4 (Rno)
- pat-3 (Integrin beta pat-3): implicated via orthology, IEA based on Itgb2 (Rno)
- skpo-1 (Peroxidase skpo-1): marker via orthology, IEA based on Mpo (Rno)
- skpo-2 (peroxidase): marker via orthology, IEA based on Mpo (Rno)
- smf-1 (NRAMP-like transporter smf-1): implicated via orthology, IEA based on Slc11a2 (Rno)
- smf-3 (NRAMP-like transporter smf-3): implicated via orthology, IEA based on Slc11a2 (Rno)
- srp-2 (Serpin domain-containing protein): marker via orthology, IEA based on SERPINE1 (Hsa) | implicated via orthology, IEA based on SERPINE1 (Hsa)
- srp-8 (Serpin domain-containing protein): implicated via orthology, IEA based on SERPINE1 (Hsa) | marker via orthology, IEA based on SERPINE1 (Hsa)
- T19C3.5 (LBP/BPI/CETP family protein): marker via orthology, IEA based on LBP (Hsa)
- Y38H6C.8 (C-type lectin domain-containing protein): implicated via orthology, IEA based on Reg3b (Rno)
- Y46B2A.3 (Fibrinogen C-terminal domain-containing protein): marker via orthology, IEA based on MUC1 (Hsa)

Further genes annotated to more specific terms (21):
adah-1 chil-2 F25D1.3 chil-11 C29E4.10 grk-2 ctl-2 chil-18 K03B8.6 chil-23 chil-17 chil-13 odc-1 chil-15 let-363 ctl-3 ctl-1 chil-8 C32B5.7 chil-24 cht-1

Disease: pneumonia
A lung disease that involves lung parenchyma or alveolar inflammation and abnormal alveolar filling with fluid (consolidation and exudation). It results from a variety of causes including infection with bacteria, viruses, fungi or parasites, and chemical or physical injury to the lungs. It is accompanied by fever, chills, cough, and difficulty in breathing.
Identifier: DOID:552
Synonyms: acute pneumonia; Experimental Lung Inflammation; experimental lung inflammations; Lobar Pneumonia; Lobar Pneumonias; Lung Inflammation
Parent terms: is a lung disease; is a Inflammation; is a Respiratory Tract Infections
Child terms with annotated genes: pneumocystosis (3); idiopathic interstitial pneumonia (2); bacterial pneumonia (28)
